GO term: NuA4 histone acetyltransferase complex
Species: Schizosaccharomyces pombe
Database: Gene Ontology annotations
Description: A complex having histone acetylase activity on chromatin, as well as ATPase, DNA helicase and structural DNA binding activities. The complex is thought to be involved in double-strand DNA break repair. Subunits of the human complex include HTATIP/TIP60, TRRAP, RUVBL1, BUVBL2, beta-actin and BAF53/ACTL6A. In yeast, the complex has 13 subunits, including the catalytic subunit Esa1 (homologous to human Tip60).
Identifier: GO:0035267
Synonyms: TIP60 histone acetylase complex; TIP60 histone acetyltransferase complex
Parent terms: is a H4/H2A histone acetyltransferase complex
Aspect: cellular component
Evidence codes: IBA biological aspect of ancestor; IDA direct assay; IEA electronic annotation; ISO sequence orthology

Genes annotated directly (14):
- act1 (actin): part of, IDA PMID:19040720
- alp13 (Clr6 histone deacetylase complex, chromodomain subunit Alp13/Eaf3): part of, IDA PMID:19040720; IBA
- alp5 (chromatin-remodeling complex subunit Arp4): part of, IDA PMID:19040720; IBA; IEA
- bdc1 (bromodomain-containing protein 1): part of, IDA PMID:19040720; IBA
- eaf6 (NuA4 histone acetyltransferase complex subunit Eaf6): part of, IBA
- eaf7 (NuA4 histone acetyltransferase complex subunit Eaf7): part of, IDA PMID:19040720; IBA
- epl1 (NuA4 histone acetyltransferase core complex-Piccolo HAT module linker protein Epl1): part of, IDA PMID:19040720; IEA; IBA
- mst1 (histone acetyltransferase, KAT5 family Mst1): part of, IDA PMID:19040720
- png1 (chromatin modification-related protein): part of, IDA PMID:19040720; IBA
- png2 (chromatin modification family protein Png2): part of, ISO
- swc4 (Swr1 complex/NuA4 histone acetyltransferase complex subunit Swc4): part of, IDA PMID:19040720; IEA; IBA
- tra2 (phosphatidylinositol kinase-like protein Tra2): part of, IDA PMID:19040720; IBA
- vid21 (NuA4 histone acetyltransferase complex scaffold subunit Vid21/Eaf1): part of, IDA PMID:19040720; IEA; IBA
- yaf9 (NuA4 and Swr1 complex YEATS family subunit Yaf9): part of, IDA PMID:19040720; IBA
